lethal congenital contracture syndrome 3
Saccharomyces cerevisiae S288C, Alliance of Genome Resources disease annotations

A lethal congenital contracture syndrome that has material basis in homozygous mutation in the PIP5K1C gene on chromosome 19p13.

Identifier: DOID:0060653
Synonyms: LCCS3; multiple contractural syndrome, Israeli Bedouin type B; multiple contracture syndrome, Israeli Bedouin type B
Parent terms: is a lethal congenital contracture syndrome; is a muscular atrophy; is a Contracture
Evidence codes: IEA electronic annotation

Associated genes (1):
- MSS4 (1-phosphatidylinositol-4-phosphate 5-kinase): implicated via orthology, IEA based on PIP5K1C (Hsa)
